Noonan syndrome 9
Rattus norvegicus, Rat Genome Database disease ontology annotations

A Noonan syndrome that has material basis in heterozygous mutation in the SOS2 gene on chromosome 14q21.

Identifier: DOID:0060587
Synonyms: NS9; SOS2-RELATED CONDITION
Parent terms: is a autosomal dominant disease; is a Noonan syndrome
Evidence codes: ISO sequence orthology

Genes annotated directly (1):
- Sos2 (SOS Ras/Rho guanine nucleotide exchange factor 2): ISO from OMIM; ISO from ClinVar PMID:16199547
